Organism: Rattus norvegicus
Source: Gene Ontology annotations
Aspect: biological process
Evidence codes: IBA biological aspect of ancestor; IEA electronic annotation; ISO sequence orthology

Genes annotated directly (3):
- Btd (biotinidase): acts upstream of or within, ISO | involved in, IBA; ISO
- Hlcs (holocarboxylase synthetase): involved in, ISO
- Slc5a6 (solute carrier family 5 member 6): involved in, IEA; ISO

GO term: biotin metabolic process
The chemical reactions and pathways involving biotin, cis-tetrahydro-2-oxothieno(3,4-d)imidazoline-4-valeric acid; the (+) enantiomer is very widely distributed in cells and serves as a carrier in a number of enzymatic beta-carboxylation reactions.
Identifier: GO:0006768
Synonyms: biotin metabolism; vitamin B7 metabolic process; vitamin B7 metabolism; vitamin H metabolic process; vitamin H metabolism
Parent terms: is a sulfur compound metabolic process; is a monocarboxylic acid metabolic process
